# PMC8408228-41598 2021 96870 MOESM5 ESM.xlsx-CPSS2 0 - T2 up-Gene Symbol

Organism: Homo sapiens
Source: Enrichr library Rummagene signatures
Set type: gene sets mined from supplementary tables of open-access papers
Resource: https://rummagene.com/

Labelled up (459):
AAK1 AASDHPPT ABCB9 ABHD13 ACER3 ACTR2 ACVR1 ADAMTS1 ADD3 ADGRB3 ADGRL2 AEBP2 AFF4 AGPAT5 AGTR1 AJUBA AKAP5 ALK AMOT ANK3 ANKIB1 ANKRA2 ANKRD12 ANKRD27 AP3M1
APLN APPBP2 APPL1 ARF4 ARHGAP21 ARHGAP24 ARHGAP26 ARHGAP5 ARHGAP6 ARHGEF3 ARL15 ARMC1 ARPP19 ATE1 ATF2 ATP8A1 ATP8B2 ATXN3 ATXN7L3 B3GALT2 BACH2 BAG4 BANF1 BAZ2A BCORL1
BICD2 BMP2K BNIP3L BPNT2 BRPF3 CADM2 CALM2 CAMSAP2 CAMTA1 CASC3 CASK CASQ2 CBLL1 CBLL2 CCDC125 CCDC126 CCP110 CD2AP CDC42BPA CDH12 CDK6 CDKN2AIP CDS1 CEMIP2 CEP97
CHD1 CHD2 CHIC1 CHST1 CITED2 CLCN3 CLOCK CLVS2 CNN3 CNOT9 CNTN1 COL2A1 CORO1C COXFA4 CPD CPEB3 CRY2 CSNK1G3 CTTN CYRIB DAAM1 DAB2 DCAF12 DCUN1D1 DDX3X
DENND6A DGKH DMXL1 DNAJC3 DOCK9 DPY19L3 DUOXA1 DUSP12 E2F5 EDIL3 EEF2 EHF EIF4G2 EIF5A2 ELL ELL2 ELMO1 EMP2 EPAS1 EZR FAM219A FAM78A FARP1 FAT4 FBXO33
FBXW11 FBXW7 FCHO2 FGFR2 FILIP1L FLRT2 FMR1 FN1 FOXA2 FOXN2 FOXO3 FOXO4 FRMD5 FRMD6 FRY G2E3 GADD45B GALNT2 GCNT1 GGNBP2 GMFB GNA13 GNB4 GNG5 GNG5B
GOLGA7 GPAM GPR137B GPR22 GULP1 GXYLT1 HERC1 HIPK3 HIVEP1 HMBOX1 HOOK3 HOXA9 HP1BP3 HSBP1 HSPA12A HYCC2 IDH2 IGSF10 IGSF3 IKZF5 ING3 INO80 INO80D INPP5A INSIG2
IRAK1 ITCH ITGB1 ITM2B ITPR1 JAZF1 KALRN KAT2B KCNAB1 KCNK10 KCNK2 KHDC4 KLHDC10 KLHL24 KLHL34 KLHL7 KPNA1 KPNA6 KTN1 L3MBTL3 LAMC1 LAMC3 LBH LIMD1 LIN54
LMTK2 LRCH2 LRP1B LRP6 LRRC4C LRRC7 LSM14A MAGI3 MAK MAL2 MAP3K3 MBNL2 MED1 MEF2C MEGF10 MEX3C MFAP3 MIER3 MINDY2 MINDY3 MKX MORF4L2 MRC2 MSL2 MTOR
MTSS1 MYLIP MYOZ3 MYRIP NAB2 NCALD NCEH1 NECAB1 NEK9 NET1 NEXMIF NF1 NFAT5 NHLH2 NIBAN3 NKAPL NKD1 NMB NPTX1 NPTX2 NR3C1 NRL NTN4 NUAK1 NUDT4
NUMB NUS1 OSBPL10 OSBPL11 OSBPL8 OVOL1 PAFAH1B1 PCMTD1 PCNX1 PDE8B PDZD2 PDZD8 PFN2 PHF6 PHIP PIK3R1 PKD2 PKIA PLCB1 PLCB4 PLEKHA5 PLK3 PLP2 PNPLA2 PNPLA8
PPIL1 PPM1B PPM1F PPP1R12C PPP2CB PPP2R1B PPP2R2A PPP2R3A PPP2R5C PPP3R1 PRDM1 PRICKLE1 PRKAR1A PRKCE PRKCH PRKG1 PRPS2 PRRT3 PRUNE2 PSEN2 PSMD2 PTDSS1 PTPN4 PTPRB PTPRG
PTPRN2 PYGO2 RAB3IP RAB6B RAB8B RALA RAP1A RAPGEF4 RAPGEF5 RASA1 RBFOX1 RC3H2 RCN2 REV1 RFX7 RGS17 RHBDD1 RICTOR RIMKLB RNF166 RNF183 RNF185 RNF2 RORA RORC
RTN4 SACS SAMD12 SCAMP1 SCG2 SCML4 SCYL3 SDC2 SEC22C SEC23IP SECISBP2L SENP5 SERINC5 SERPINE2 SERTAD4 SETX SFPQ SH3BP5 SH3KBP1 SHC4 SHISA2 SKIL SLAIN1 SLC16A9 SLC1A1
SLC22A5 SLC25A20 SLC25A36 SLC2A13 SLC39A1 SLC39A9 SLC4A10 SLF2 SLITRK4 SMAD1 SMCR8 SNX2 SNX4 SOCS2 SOCS7 SORBS2 SOX6 SPAST SPEN SPIRE1 SPRY2 SPTSSB SREK1IP1 SRSF11 SRSF2
ST6GALNAC3 ST8SIA3 STEAP4 STOX2 STRBP STRN3 STXBP3 SUN1 SYNPR TAC1 TACC1 TAF15 TBC1D13 TC2N TCF12 TFDP1 TFDP3 TGFBR1 TGFBR2 THBS1 THBS2 TJP1 TLE3 TM9SF4 TMED5
TMEM161B TMEM182 TMEM184C TMEM198 TMEM245 TMEM255A TMEM47 TMOD2 TMOD3 TMTC1 TNS1 TOB1 TOX TOX3 TP53INP1 TRABD2B TRAM1 TRIB3 TSHR TSPAN14 UBE2R2 UBR5 UBXN7 UNC13C UNC5C
UPRT USP3 USP37 VBP1 VDAC1 VEZF1 VEZT VLDLR VPS25 WDR17 WDR82 WIPI2 XKR4 XPR1 YIPF4 YTHDF1 YWHAG ZC3H15 ZCCHC17 ZCCHC3 ZDHHC6 ZEB1 ZFAND5 ZFC3H1 ZFHX4
ZFP36L1 ZHX1 ZIC3 ZMAT2 ZNF189 ZNF609 ZNF711 ZNRF1 ZNRF3

Study: PMC8408228
